Organism: Homo sapiens
Source: miEAA, miRBase Seed family mature

microRNAs (2):
hsa-let-7a-2-3p, hsa-let-7g-3p

microRNA set: UGUACAG
